# ABalpppap

Organism: Caenorhabditis elegans
Source: WormBase anatomy annotations

embryonic cell

Genes expressed here (6):
- egl-18 (Putative transcription factor egl-18): WBPaper00004833
- hlh-2 (Helix-loop-helix protein hlh-2): WBPaper00002826
- nhr-2 (Nuclear hormone receptor family member nhr-2): uncertain, WBPaper00002779
- elt-6 (Transcription factor elt-6): WBPaper00040986; WBPaper00004833
- pes-1 (Forkhead box protein pes-1): WBPaper00001926
- hcp-3 (Histone H3-like centromeric protein hcp-3): uncertain, WBPaper00005281

Genes expressed here: WBPaper00040986 (17):
saeg-2, R144.3, egl-27, ceh-21, gadr-1, T22C8.3, pbrm-1, fkh-4, die-1, C25D7.10, lin-26, ceh-41, F16B12.6, swsn-7, alr-1, moe-3, ceh-43

Identifier: WBbt:0006641
Parent terms: is a embryonic cell
